GO term: 5'-deoxyribose-5-phosphate lyase activity
Species: Gallus gallus
Database: Gene Ontology annotations
Description: Catalysis of the reaction: a 5'-end 2'-deoxyribose-2'-deoxyribonucleotide-DNA = (2E,4S)-4-hydroxypenten-2-al-5-phosphate + a 5'-end 5'-phospho-2'-deoxyribonucleoside-DNA + H+.
Identifier: GO:0051575
Synonyms: 5'-deoxyribose phosphate activity
Parent terms: is a carbon-oxygen lyase activity; is a catalytic activity, acting on DNA
Aspect: molecular function
Evidence codes: IEA electronic annotation; ISS sequence or structural similarity

Genes annotated directly (2):
- XRCC6 (X-ray repair cross complementing 6): enables, ISS
- XRCC5 (X-ray repair cross complementing 5): contributes to, IEA

Genes annotated directly: enables, IEA (4):
POLB, POLG, POLL, POLQ
